GTEx BloodVessel 20-29 vs 60-69
Homo sapiens, Harmonizome dataset GTEx Tissue-Specific Aging Signatures

aging signature described by "GTEx [Tissue] [Background Age] vs [Sample Age]" (Genotype Tissue Expression)

Set type: tissue sample
Association: gene-tissue sample associations by differential expression of gene across tissue samples
Measurement: gene expression by RNA-seq

Increased expression (250):
PTCHD4, COXFA4L2, RUNX2, TEX9, ROBO2, GALNT3, CADPS2, JAKMIP2, LNCTAM34A, UNC5B-AS1, POU6F2, ZMAT3, PCDH9, WSCD2, CDKN2A, SLC26A5, EDA2R, SEPTIN4, NOTCH2NLB, SCGB3A2, DERL3, SEMA3E, XRCC3, LMO3, PODNL1,
PSTPIP2, SCG2, TTLL3, MIR34AHG, PCDH10, PCDH10-DT, UNC13A, STAT2, MNMIP1, SCN3A, EPOR, COL10A1, DAPK2, NXPH4, DLX4, GABRA4, PGF, COL11A1, PCLO, KRT7, GLRB, TMEM116, CXCR4, MGAM, NRGN,
UNC5B, ADAMTS7P3, TMEM130, HAGHL, TBC1D32, DONSON, PIDD1, APOBEC3H, IL7, DDB2, MTNAP1, FDXR, SCN2A, MAPK8IP3, TRIM46, GPR88, ASIC3, PLXNB2, PCDHA10, MEGF10, DRD4, POT1-AS1, THBS3, TAS2R20, PML,
CCDC181, GALNT5, PARD6G-AS1, SAXO4, SAP30-DT, INF2, PLA2R1, MIR210HG, PREX2, FAM193B, PPP1R13L, NFASC, COL16A1, EXD3, FCHSD1, EOLA2-DT, FGF17, SLC14A1, ADSS1, TRIM22, SFI1, CABCOCO1, RABL2B, TCIRG1, C8orf34,
ENO2, D2HGDH, AHNAK2, NR2F2-AS1, GOT1-DT, TEX41, CEP131, VCAM1, EPHA6, ENGASE, RGL3, ACAD11, FRZB, CELF6, CDH11, MAN2C1, IFITM10, SYT12, GATD1-DT, HAUS5, NPM2, ZDHHC14, CHROMR, GOLGA7B, PHLDA3,
SPATA18, TREX2, FLJ46284, CHKB, KAT2A, PPP1R3G, DDIT4L, HAUS7, TTC21A, PDE11A, DCST2, P4HA1, AMT, TMEM44, LMF2, GOLGA8N, MSH5, ANKRD36, SLC16A3, ADAMTS7, GHRLOS, IRF3, ANXA2R-OT1, GSTM2, RABL2A,
C20orf203, RFTN1, CATSPER2, AGAP2-AS1, LOC105377203, TNFRSF10B, TEDC1, ZBTB25, SLC16A8, NPAS1, MASP1, F2R, RPS27L, RPH3AL-AS1, N4BP2L2-IT2, FAM13A-AS1, ST8SIA1, RRM2B, MZF1, EGLN3, LOC390937, SMAD7, PRKX, PCNX2, SNORA44,
MRNIP, PCED1A, LPAR2, CCL28, LIG1, PENK, WDR97, RTN4R, CP, PAGR1, BAIAP2L2, RGS1, ANKRD36C, CHTF18, VEGFA, PRDM8, UBA7, PLA2G4B, BRME1, CD69, TAFAZZIN, CD72, ZNF747-DT, DNHD1, AKAP17A,
MROH7, GRIK2, LCAT, ZNF528-AS1, PYHIN1, LRP2BP, RAB17, AMZ1, ETNK1, F2RL2, OGT, CELF4, COLQ, MALAT1, RUNX1, CCDC78, RN7SKP23, CDK5RAP3, NRXN3, PALD1, CCDC191, GDF15, CABYR, MROCKI, LENG8,
SMPD3, EPS8L2, KRT86, GNRH1, RFTN2, HSD17B7, NRG1, PAN2, LOC101929130, MMP11, MARCKS, SAPCD1, HAPLN3, CENPT, ARL4C, HLA-DQB1-AS1, FGF14, ETV1, SFTA1P, POFUT2, LOC101929494, RASA2, SNORD10, RSKR, WDR54

Decreased expression (250):
ZNF518B, ALDH9A1, RTL6, DCAF7, UTP11, MRPS17, EPAS1, CNOT11, ZNNT1, ASB7, ISG20L2, ZCCHC24, FBXW2, ACOX1, ADGRA3, SETD7, POLR2B, MRPL35, C3orf70, DCTN5, TMEM184C, UBE3C, ZNF778, WDR82, ZSCAN21,
TGFBRAP1, DHX8, FBXL5, MED20, NECTIN1, IPO9, GTF3C4, FAM120A, AP3M1, BCL9, HCG11, NCOA4, POLR2D, MRPS35, TYW2, NSD1, ZBTB24, ATMIN, SOCS6, SMIM10L1, DNAJC15, ZKSCAN5, E2F6, RPL7L1, SRRD,
GDE1, ABRAXAS2, DLD, SORBS1, ZSCAN12, PSME3, FBXO30, CDC23, SOS2, FASTKD2, MIEF1, CBLL1, POPDC1, USP38, ACTRT3, SVIL, AP3B1, ZC3H12C, C5orf22, FASTKD5, SDAD1, ICE1, RIOX1, EIF4G2, NACC2,
SPTY2D1, STARD7, AAR2, ZNF41, CCDC25, SNX11, RTN3, SNAP29, SLC8A2, SEPHS1, TFIP11, USP54, BRPF1, ACTR8, ZNRF3, ZNF71, ACOT2, DPH3, ZNF398, TFB2M, UBP1, TSFM, ZNF584, POLE3, CHAMP1,
DOCK1, COPS5, VAPB, ADNP, USP10, ERC1, MCM3, VANGL1, ZNF317, C6orf47, PPP1R8, PPP1R3D, LMO4, TTI2, RAB10, PRDM4, AIMP2, PARS2, SENP3, OGDH, ZBTB39, UMPS, DDX20, PHAX, OCRL,
ASXL2, PCYT1A, PIK3R4, PPARA, CSNK2A1, VIRMA, TACSTD2, PTPN11, DLAT, CPSF2, ANGPTL1, TMEM186, ASB8, MTF1, TRIM62, TECPR2, CSTF1, RNF34, GSK3A, ZC3H13, ZSCAN25, CUL1, YBX1, TBC1D14, SETD1A,
RUNDC1, CLP1, SPECC1L, NCOR1, HYLS1, TRIM26, GRK6, RNF14, FAM13B, URB2, WIZ, POLR1F, FERMT2, TGS1, SPRTN, CS, NOL11, ADGRG2, GSPT1, ARID1A, METTL2A, VTA1, PLRG1, RAE1, AMOTL1,
ATP2A2, CLPTM1, FECH, SMG8, MED1, CAMKMT, APCDD1, PRKACA, RPUSD2, MAIP1, EMC3, TTI1, TSR1, MBTPS1, APC, COX10, PBDC1, ENOX1, PARP1, CPSF3, MYCBP, PITPNA, GOSR1, DSTYK, SEPHS2,
DIS3L, WWP1, CRK, GSK3B, ATG16L1, MSANTD4, ZNF570, GOLGA7, AFG3L2, USP39, IMMT, DDX28, POLR3F, HUWE1, MRPL19, USP34, NSMAF, NOP9, NCOA6, ZFYVE9, SLC25A3, MOCS3, MPHOSPH10, CHP1, SLC67A2,
CCDC43, SUOX, NAA30, BAG5, C7orf25, LAMC1, QRFP, AGAP1, WNK1, AP5M1, NXN, EIF3A, MAN1A2, RPP38, POLR1B, GNE, MKRN2, TRMT10C, KAT14, ERCC4, MRM2, CUL2, FILIP1, BRCC3, CHUK
